Set: ARID3A (mouse)
Species: Mus musculus
Database: Enrichr library TRANSFAC and JASPAR PWMs
Set type: genes with a predicted binding motif of a transcription factor near the promoter
Resource: http://jaspar.genereg.net/html/DOWNLOAD/

Genes (1892):
Ralbp1, Psap, 2410006H16Rik, Twsg1, Fahd1, Or2m12, Pnisr, 0610038B21Rik, Sh3kbp1, Izumo3, Zfp810, Pnliprp2, Orc4, Slc9a8, Ugt2b35, LOC654426, Efna2, Mgp, Vmn2r88, Pkd1l3, Pramel13, Mtm1, Cyp4f18, Taar7e, Tns4,
Ralgapa2, Lancl3, Smarca4, Taf7, Prkacb, Abhd18, Rnf38, Phtf1, Prelid3a, Gnas, Smc1b, Cfap97, Pabpc5, Edn3, Rwdd4a, Srsf11, Csrnp1, Or7a38, Stk32a, Cyb5r4, Il36b, Snord32a, Rfx3, Smr2, Alyreffm7,
Sqor, Cmtm7, Ldhd, Smc2, Hao1, Gatm, 5031425F14Rik, Msantd5f9, Or5al7, Cmah, Has2, Nalf1, Efna1, Or10ak13, Cyp2g1, Bcam, Pgp, Or8w1, Esrp1, Ddx50, Or56a3, Odam, Pstpip1, Gnrhr, Adamts5,
Otub1, Npl, Adam22, Nt5dc1, Npm3-ps1, Skint5, Elavl1, Dedd, Lrrfip2, Zcchc12, Rdh18-ps, LOC382133, Mrgprd, Hoxaas3, Rwdd2a, Slco1a1, Ppp4r3c2, Awat1, Glrx2, Snord116, Fam111a, Vamp7, Ablim1, Ikbip, Fkbp9,
Trim31, Asph, Nfkbib, Cacng1, Ush1c, Or10j3, Tafa4, Mlh1, H2-Ab1, Sema3b, Hnrnpu, Scaf4, Lrch1, Cstf3, U05342, Cyp21a1, Fam229b, Aimp1, Zbtb40, Skp2, Or10h28, Psg-ps1, Defb42, Cpa6, LOC100504323,
Dus4l, Or2b7, Kifap3, Acot12, Wapl, Smco2, Cd276, Sema3a, Apcdd1, Tox4, Ddi1, Orc2, Pds5a, Gm13043, Otud6b, Vmn2r85, Klf14, Maob, Myo7b, Ndufs7, Slc15a5, Ebag9, Noazfp, Spats2, Gm9,
Hmox2, Or10ak16, Gria3, L3mbtl4, Senp8, Rp2, Mrgprf, Tmbim7, Fam170a, Upp1, Or6c3, Lrrtm3, Mepe, Tob1, Igfl3, Tmem237, Grin3a, Usp7, Bbof1, Cfap96, Rcor3, Tesmin, Pramel52-ps, Igfals, Or10q1b,
Corin, Cep120, Mucl2, Klhl25, Mapk1ip1, Cdh8, Fau, Plet1, Usp10, BC017647, Stmp1, Abtb2, Gpr165, Lyg2, Zscan30, Mynn, Zfp30, Pim1, Dazap1, Zbtb5, 4930563M21Rik, Dbf4, Reg3b, Or8c11, Amacr,
AY512915, Cdk13, Grb10, Mir1264, Gm10494, Slc25a33, Mtap, Lcn4, Grid2ip, Vamp5, Egr1, Vmn1r196, Ckap2, Phxr4, Lars2, Cyp2c69, Ddx46, Vmn2r65, Cyp2c65, Slc25a14, Prss30, Map7d2, Rad54b, Crtap, Jazf1,
Mir193b, Klra14-ps, Sowaha, Pam16, Srsf5, Hivep2, Ripk1, Snhg14, Pced1a, Gamt, Zcchc9, Slc6a15, Cntn5, Mab21l3, Npm1, Tnr, Itpr3, Qprt, Dact2, Zfp281, Itgam, Ubap1, BC024139, Rnh1, Hif1an,
Cryge, Sult2a8, Jam2, Hsp90aa1, Def6, Mir183, Vstm2l, Cdk19, Kank1, Gabarapl1, Faxc, Or52e8b, Blvrb, Sval2, Peli1, Or5l13, Mmp11, Ulbp1, Atraid, Dis3l, Crip3, Ankrd6, BC014805, Eaf2, Ftdc2,
Rtcb, Matn2, Pacc1, Mettl22, Rasd1, Pcdha7, Or5c1, Nanog, Pcdhgb6, Lrrtm4, Mfap2, Nsd3, Yars2, Pramel6, Pias2, Fbxo25, Ubp1, Or8s16, Ltbp2, Or52a33, Msantd5f8, Cnga4, Eme1, Cklf, Foxd4,
Pclo, Rint1, C86695, Ucma, 6530411M01Rik, Cfap100, Or4c12b, Sv2a, Slc16a5, Tmem9b, Exoc6, Hypk, Tsacc, Dtd2, Lrp1, Aplp1, Sgk3, H2-M10.6, Igbp1b, LOC100040031, Or51b4, Gm6985, Calcb, Klrd1, Or2q1,
LOC100040911, Cd101, Mapre2, Bmp4, Jade3, Itfg1, Slx, Tram1l1, Ifi44l, Stfa3, Tmprss9, Tbc1d31, Tulp1, Xkr4, Cldn14, Ttc1, Wdr53, Aspscr1, Pkm, Ap3m1, Zfp865, Top1, Rbm18, Dpy30, AK010878,
Or1o11, Cysltr1, Or8g32, Or51t4, Acat2, Rgs20, Prss3b, Or5k16, Bex2, Mecp2, Lvrn, Alkbh4, Or8b47, Thsd1, Prkar1a, Adam5, Retreg3, Tmsb15a, Or2y12, Atp6v1a, C1rl, Wdr33, H3c3, Tgm1, Btn1a1,
Mcoln3, Ints13, Erln, Kdm2b, Skap2, Hrk, Dennd5a, Mir201, Nipa2, 2700046A07Rik, Renbp, Nup58, 3110039M20Rik, Chn1, Otud6a, BC051142, Fabp5, Wfdc15a, Or4f52, Tspan18, Prr11, Ak1, Med29, Phc3, Dcaf8l,
Stbd1, Mindy3, Josd1, Sft2d3, Fdxr, Gsto2, Rbpj, Gprc6a, Uty, Cenps, Ppp4r3c1, 8430429K09Rik, Ube2b, LOC100503388, Ms4a19, Olfr900, Grik1, Fhdc1, C1qtnf12, Batf, Or9r3, Mthfsd, Serpinb3c, Trpm8, 4930429B21Rik,
Slx4ip, Or6c76b, Rps6, Cdx2, Cyp4f13, Otub2, Rai2, Smarcd3, Or4f4b, Proser1, Brd4, Cfap300, Steap2, Fam3a, Lrrc9, H2-T3, Or5p63, Csrp3, H4c16, Zfp780b, Or11h4, Or5d20, Pdzrn3, Bfsp2, Tmem268,
Trappc2, Camk2d, Zc3h11d, Nkx2-5, Chodl, Dsg4, Smndc1, Keg1, Golga2, Mme, Tcf25, Klhl28, Vegfd, Shroom2, Opn1mw, Tm9sf2, Or10ag58, Alox12, Sox6, Filip1, Gm12830, Lrrc8d, Glo1, Pop1, Or10ak7,
Asic4, Gbp9, Shcbp1l, Trim61, Cpsf3, Paip1, Rps3, Zfp598, Alyreffm9, Hrnr, Aox1, Mogat1, Snx24, Elk1, Polr2d, Prex2, Grpel2, Btbd8, Speer6-ps1, Or5al6, Xpnpep3, Mir504, Maml2, Or14c45, Fam98a,
Rmnd5a, LOC380994, Otogl, Acox1, Slu7, Tspan31, Ceacam11, Gm6548, Asl, Zfp119b, Api5, Ctsf, 1700047M11Rik, Srr, Rhou, Gls, Dcun1d2, Hmg20b, Mr1, Epyc, Vmn1r51, Trim38, Gm4297, Abcc10, Ikbkg,
Kcnj2, Picalm, Hcfc1, Klra12, Trim55, Mir29b-2, Nadsyn1, Vrtn, Pias4, Kcnk13, Gucy2e, Papolb, Clrn1, Apool, Or2v1, Shisa9, Tuba8, Or2d2, Dusp18, Gm5801, Cabin1, Sugct, Or5b117, B3galt2, Ntrk2,
Myo3b, Unc13b, Ankrd16, Snora36b, Acot1, Zkscan8, Mad2l1, 4930526I15Rik, Ano3, 1700019M22Rik, Or2y6, Nt5e, Limk2, Ranbp17, Camk2a, Ly6i, Dpt, Zcchc17, Slc9a7, Vmn1r207, Cd226, Gm2030, Hdac4, Oaz1, Tcstv5a,
Kin, 4930404I05Rik, Lrit2, Pin1, Mir467d, Cdsn, 4930563E22Rik, Pgam5, Rad21, Gm5124, Lrrc59, Or5w19, Slc14a1, T2, Ifit1bl1, Csta3, Or6c217, Vmn2r58, Kat5, Ccl28, E2f6, Gramd4, Zfand5, Wfdc2, Krtap6-5,
Atp1b3, Krtap2-4, HIST1H2AP, Nlrp12, Fasl, Defa-ps13, Tlr1, Scgb3a2, Chp1, Ube2frt, Gm4567, Rhox2h, Btbd19, Sbno2, Cyp1a1, Slc25a42, Or2l13, Abcb4, Zfp57, Serpinb8, Or5m10b, Psmd4, 2310002L09Rik, Or8g35, Mctp2,
Nrip1, Scgn, Il3ra, Katnb1, Chst2, Or4c102, Entpd2, Vmn1r231, Gng4, Or4a68, Lect2, Oaz1-ps, Cdh3, Or5p4, Ehd3, Zw10, Mrps27, Elavl2, Cox7c, Srd5a1, Ovgp1, Wdr20rt, Rnase2b, Arl2, Clmp,
Crk, Ociad1, Abcg4, Slc16a7, Arnt, Fcamr, Atp6v1b2, Vwde, Gmfg, Il17f, Tspyl1, H2ac22, Kcnk10, Gdnf, Kcnk18, Fto, Prmt8, Myo1b, Or8g26, MLL2, Tmem115, Lyz2, Slc22a4, Nenf, Ankrd45,
Or8j3c, Or8g55, Ubac2, Btnl2, 4930583K01Rik, Or52s1b, Arpp21, Lsamp, Nxf3, Art2a, Tyr, Aasdhppt, C030016D13Rik, Scn3b, Cyp3a16, Rtel1, Vmn1r152, Tab1, Rnf20, Pik3cd, Mir181a-2, Vmn2r91, Chrm3, Ankrd60, Tefm,
Cga, Enox2, Gabpb2, Pik3cb, Chka, Six4, Fhl4, Fgf6, Btg2, Dpm2, Cacna1c, Aurkc, Pou1f1, Sema3e, Qpctl, Il31ra, Tnmd, Or5b120, Dcdc2c, Glp1r, Or6b3, Or5w8, Scp2d1, Vmn1r230, Ube2l6,
Mastl, Gsdma3, Gm5089, F2rl2, Tasor, Rc3h2, Ces1d, Cers2, Tbc1d19, Prnd, Ttc23l, Cryba1, Chchd6, Lypd2, Kit, Macroh2a1, Bcl2l14, Mlf2, Gask1a, Ift88, Ddx56, Serpinb3b, Adamtsl2, Crybb1, Dach1,
S100a8, Ppm1k, Kctd13, Tfip11, Or13n4, Or4k45, Dolpp1, Ms4a7, Serpinb6a, Ankrd34b, Pkn3, Akr1c12, Spink12, Or2ag1b, Or5g27, Dbx1, Or7a39, Ccdc92, Ints15, Gm10823, Exoc1l, Lmo4, Dnah11, Scoc, C2cd5,
Ribc2, Trim15, Ube2o, Tlr12, CYPT8, Trim80, Gm5424, Nlgn1, Shbg, Med8, Kctd5, Ak7, Klra8, Mir23b, Hapln1, Tex16, Lmf1, Zfp654, Dcbld1, AU019823, Vmn2r87, Ttc8, Gjd2, Acsm2, Krt83,
Tnfrsf11b, Hectd2os, Bst2, Set, Stard8, Zfp169, Kdm5c, 2610008E11Rik, Cacna2d4, Cited4, Gykl1, Mgam, Chrna3, Mageb16, Gp1ba, Hdac6, Tmem242, Zfp174, Srp54a, Gm14151, G6B, Kif14, Ldha, Mapk8ip2, Polr2m,
Vmn1r38, Ptk2, Tnfrsf19, Cyp4f15, Snord69, Rexo5, Lif, Sebox, Nsun2, Cnksr3, Or6c75, Or5w15, Or5g23, Ace, Or4c122, Saraf, Cmtm8, Sfta2, Slc12a4, Spata16, Peak1, 4930474N05Rik, Anp32a, Mdn1, Vmn1r37,
Med17, Dlgap5, Prss35, Msantd5f6, Snord73a, Or10p1, Gstt3, Eny2, Sgf29, F930015N05Rik, Pcdha11, Speer5-ps1, Or2y8, Cadps, Epas1, Cep85l, Pdzrn4, Cep76, Gm10857, Or52d1, Msantd5f1, Mcc, Or4d5, Apobec3, Alyreffm6,
Cd55b, Or5t7, 3300002I08Rik, Gpr17, Tas2r105, Slc16a10, Islr2, Pcbp2, Polr1c, Snrpd1, Myl6, Bpgm, Slc7a2, 1700052I22Rik, Mcm7, Pitpnc1, Txnrd3, Fut8, Abcc12, Sft2d2, Plppr4, Tespa1, Slitrk4, Sema7a, Vmn1r204,
A630010A05Rik, MIR1937B-1, Magi2, Ercc3, Pex11b, Pdss2, Sox2, Rrm1, Speer1m, Clic4, Pcdha6, Or11h4b, Akr1c14, Snai1, Arhgef26, Asap1, B930059L03Rik, Bcl2a1d, Cnn1, Lypd8l, Relb, Mkx, Smim10l2a, Dapk3, 3830408C21Rik,
Gm5477, Ptf1a, Slc39a9, Tigd4, Pitpnb, Hmmr, Zdhhc15, Efna3, Gadd45a, Isca1, Sufu, Tdpoz2, 1700028M03Rik, Bet1, Parl, Atp11b, Zfp39, Fezf2, Zfp384, Garem1, Dusp29, 2810025M15Rik, Mpl, Fbxl7, Epn1,
Olfr257, D430020J02Rik, Or9i1, Krtap19-1, Klra21, Dyrk1a, Aknad1, Ptgr3, Lrrc57, Hoxc10, Gm9159, Mzt2, Slc17a5, Rab28, Cdt1, Dennd1b, Atp5mc1, 9330159M07Rik, Ptafr, Gltd3, Tceanc, Or6c70, Tas2r122, Snord15a, Cirbp,
Vmn2r77, Trib3, Exosc4, Tas2r139, Nes, Or4k49, Irf1, Krtap5-4, Cd2, Zfp42, Gm10046, Or10a3, Ppm1l, Pex5, Tipin, Tex46, Pilrb2, Acot10, Aadacl4fm5, Taf2, Gsto1, Gm5934, Or5bh3, Spns1, Frat2,
Cadm3, Or7g28, Lrig1, Adgre1, Slpi, Psmd11, Fgf12, Olfml3, Yju2, Mcl1, Mir1906-1, Syf2, Mtrf1l, Rgn, Dao, Tnn, Trim60, Tonsl, Nol10, Spef1l, Cd1d2, 2010204K13Rik, Sri, Tcam1, Slc34a1,
Wdr47, Cbx1, Aldh1a1, Cxcl13, Yif1a, Zdhhc7, Gnb1l, Pla2g4c, Mir34b, Or4p8, Atp6v0a2, 1700016H13Rik, Slc45a4, Pym1, Elob, Zup1, Crbn, Mepce, Zfp866, BC049762, Vmn1r86, Tmc6, Tubb5, Clcc1, Calm3,
Krtap9-21, Umad1, Nfatc2, Phospho1, Ahsg, H2bc9, Chrna5, Trpc6, Gm1993, Garin1b, Rbmx, Or51a8, Col9a3, Slc23a1, Or4c11b, Or7g17, Ear14, Zfp791, Tinag, Egln1, Ctxn3, Vmn1r8, Cdc42bpg, Ripk2, Ypel5,
Cyp2a22, Arhgef2, Mrps6, Olah, Zfp91, Btbd18, Ccdc169, Anks3, Mir344e, Prm3, Apoo-ps, Dnaja1, Il17re, Gsdmcl-ps, Txlna, Mir509, Onecut2, Mir669k, Klra6, Ebp, Trpc5, Zkscan14, Sytl4, Or6c213, Cfp,
Ssr4, Il23r, Ggh, E130201H02Rik, Ccl11, Ptprz1, Hoxa11, Tcirg1, Snord116l2, Prss3l, Or10aa1, Dnajc15, Dclk3, Msantd4, Plcb4, Mrpl27, Fbxo39, Tm9sf4, Zp3r, Wdr73, Anp32e, Sp110, Tmem132b, Mir107, Pm20d1,
Naxe, Tmem40, Ogdh, Clp1, Dctn6, Or8k36, Gpr50, Cacna1b, Or14j2, Mrpl40, Efcab5, Zfyve16, Or4f53, Ppp1r21, Pir, Try5, Vmn1r187, Or4z4, Hbb-y, Slc6a3, Oog4, Mettl27, Nkain3, Naip6, Gm4532,
Rnmt, Rnf113a2, Tmlhe, Klra7, Map3k7, Vmn1r79, Ldlrad4, G6pc3, Ankrd29, Ptpn5, Miox, Cachd1, Cav2, Slc25a22, Il6ra, Cplx1, Ubb-ps, Septin2, Ifne, Rxrg, Or6n1, Apoo, Or6k14, Adra1b, Or4a47,
H2ac21, Vmn1r88, Or14a259, Wfdc10, Sorl1, Or51aa5, Or4c11, Mir743, Or1j10, Vmn1r225, Tph1, Zfp608, Tmem258, Gm382, Gjd4, Fam241b, Glb1l3, Elovl5, Ica1, Zbed4, Chl1, Or8b56, Thnsl1, Vac14, Morn4,
Pira6, Rnpep, Uts2b, Ube2v1, A330023F24Rik, Ppifos, Ntpcr, Gm525, Clec5a, Txk, 1110032F04Rik, Ppargc1a, Fbxo30, Slc36a2, LOC100039574, Yipf7, Ifitm1, Mir599, Mirlet7d, Or52h7, Pnkp, Dtl, Sdk2, H2bc6, Ccdc162,
Enoph1, Cpa2, Setd5, Or51s1, Vps35, Entpd1, Or12k8, Mir218-1, Itpa, C6, Stox2, Fnip2, Or6c88, Vta1, Pcdha5, Rps6ka4, Mpp3, Btrc, Txndc2, Or5h22, Or52b1, Smtnl1, Ribc1, Alyreffm8, Nlrp1b,
St18, Cnih3, Rlim, Fbxo27, LOC100039810, Ezh2, Cma1, Cckar, Pcdhb3, Or5w22, Vmn1r64, Rpe65, Pabir3, Map3k2, Frzb, Eif5b, Mmp19, Mir3059, Rilpl1, Ksr2, Or1b1, Zfp46, Vapa, Mid1ip1, Zfp804b,
H2ac10, Rpl27a, Sfmbt1, Gm15217, Clec4b2, Was, CYPT7, Krt10, Kcnab2, Mir3473a, Nfkbiz, Defb45, Eif3b, Zfp764, Il9, 9130019P16Rik, Traf2, Spats2l, Ptpn11, Fyn, Acox2, MIR193, Mon1b, Ltn1, Adat1,
Glud1, Or10d4, LOC100041256, Gja1, Or7g32, Plscr3, Thoc3, Ssty1, Prdx6, Dusp15, Wwtr1, Obp2b, 4930453N24Rik, Lrif1, Rundc3b, Rfx4, Exo5, Ubr4, Mir1983, Mir181b-1, Krabd3, Polr1b, Rpa2, Ect2l, Adora1, Zfp639,
Mir125b-2, Masp1, Cyp11a1, Gtf3c4, Or4k44, Igsf1, Dnaaf10, Gad1, Pax1, Tmem130, Elovl3, Sec14l5, Pld1, Erlin2, Hspb3, Lrrc7, Serinc1, Rab11fip3, Agbl5, Wtap, Usp33, Susd3, Mocs3, Zfx, Lysmd3,
Garin5b, Onecut1, Sh2b3, Kalrn, Rcbtb1, Nrf1, Slc16a8, Etnppl, Rpe, Yes1, Myg1, Tsks, Rps6ka5, Sack1d, Myod1, Cntf, Lyzl1, Pkn1, Klhl6, Irf2bpl, Tek, Ift81, Ythdc1, Or5d43, Or12d13,
Arxes2, Vmn1r131, Tigd3, Or6c207, Zc3hav1, Mien1, Slc68a2, OLFR64, 1810024B03Rik, D030047H15Rik, Cyp27a1, Lefty2, Entpd8, Haao, Pdgfrl, Meaf6, Erp44, Ugt2a2, Tmc4, Pax8, A930015D03Rik, AW011738, Tpbpb, Gm10684, Ndufab1,
Tbck, Mir135b, Vcpkmt, Msantd5f7, Gzmc, Trnau1ap, Vmn2r110, Or8b1b, Ngrn, Or5h24-ps1, Rbm6, Prr27, Morc3, Naalad2, Mcts2, Rcan2, Emc6, Mak, D5Ertd605e, Itgae, Nxn, Uba6, Celf6, Fam53b, Ski,
Vamp1, Dynap, Olfm2, Tnks, Pcgf3, AW555464, Rpl30, Or5m12, Izumo2, Calhm1, Gspt1, Nkg7, Hnf1a, Bsph2, Klf2, Or12d15, Krtap13, Tmed2, Gm9376, Rps19bp1, Or2f1b, Rabgef1, Mtfr1, Blm, Ccl21a,
Trim47, Commd3, Taok3, Naa30, Sec63, Musk, Frs2, Cd200r1, Golgb1, Fbxw9, BC100530, 1700037C18Rik, Vmn1r186, Cpa5, Anxa2, Pcdhb17, Bicd1, Tbcb, AI846148, Riok1, Or9g4, Or2y17, Dtnb, Or6c219, Sh2d4a,
Cog4, 9630028H03Rik, Foxk2, Or5t9, Tmod2, Acsm3, Mir344b, Ifng, Ceacam12, Lman1, Gabrb2, Nkap, Snx10, Ptpn3, 4933421I07Rik, Cnih4, Hspa14, 2810433D01Rik, Srek1ip1, Nudt16l1, Cox7a2, Fat3, Rdh10, Fcer2a, Whrn,
Shisa2, Or8g29, Vmn2r96, Sval1, Cd22, Map1lc3b, Pibf1, Gga2, Slc6a14, Naip5, Dhrs9, Lrcol1, Nxpe4, Plaat1, Zbtb17, Zfp763, Fgf11, Alyreffm5, Stat4, Vmn1r59, Myrfl, Rbak, Bach1, Fbxo31, Aadac,
Opa3, Or8d6, Cldn2, Clec4a4, Or4a67, H1f4, Zfp354b, Krtap4-1, Gtf3c3, Anks4b, Prkcg, Mageb5, Lrrc17, Bcl2a1b, Eif4ebp3, Or9q2, Dnajc18, LOC100042428, Dpysl4, Sertad4, Or4c111, Ppp1r14bl, Dmd, Zfp738, Enpep,
Mia, Tmt1a, Zfp35, Nop10, Coro7, Gzme, Rorb, Rmdn1, Vmn2r92, Ghitm, Lrriq1, Zfhx2os, Cpb1, Htatsf1, Foxr2, Or8k38, Or2a54, Tmprss11d, Rab33a, Nphs2, Zfp772, Ahcyl2, Rnf220, Pnn, Or2ag19,
Snord88a, Nrros, 2610318N02Rik, Dipk2a, Klra19, Sh3rf1, Or4c15, Mroh2a, Cldn34c1, Rpl6, Stk10, Snrpa, Plaat3, Vmn1r166, Or6k6, Or4k38, Rundc1, Sik3, Defb9, Jakmip3, Terf2, Adgrl4, Rmi1, Dock3, Cltb,
Elavl4, Rnf144a, Mir3085, Baz1a, BC032203, Cchcr1, Gm12185, Srsf19, Scg5, Xrcc6, Nccrp1, Cmklr2, Gnrh1, Ltbp1, Asb9, Slc17a8, Tma7, Glb1l, Or6z3, Casq2, Map2k6, Cdc37, Foxp1, Zc3h7b, Med31,
Or2ak5, Irak4, Or5ac24, Cdk4, Or14a257, Pard6a, Lynx1, Or6c210, Cep85, Cops6, Ap3s2, Wdr41, Cyp2j7, Pou2f1, Or5ak23, Zp4-ps, Odad4, Bltp2, Cdhr1, Lonrf2, Cope, 4930579F01Rik, Rlf, Szt2, P2ry1,
Eif4g3, Smok2b, Rnase2a, Calm1, Lsm1, Gm5622, Rreb1, Ube2z, Sh2d2a, Zfp217, Fabp2, Snord116l1, Adam33, Actbl2, Prkag2, Ccnf, Or2aj5, Mir1906-2, Patj, Svip, Tsku, Tm9sf5, Bnip2, Nek3, Rspry1,
Wnt3a, Hnrnpf, BC049715, Vwce, Msantd5f10, Prxl2a, Hap1, Elapor2, Npepps, Slc15a4, Susd1, Tmem50b, Aspm, Mrps18c, Sulf1, Crnkl1, Clec14a, Nop58, Vmn1r111, Iqcf3, Rbm5, Pou4f2, Snrpc, Romo1, Cdh26,
AW551984, Gpr75, Vmn1r138, Mir1907, Ctla2b, Fpr-rs3, Tigd2, Rps8, Vmn1r104, Ciapin1, Appbp2, Zfp106, Csrp1, Wdr7, Grk4, Shisal2a, Pde4b, Abcg3, Samd3, Brd7, Fbxo6, Nedd4l, Gsdmcl1, BC125332, Ctnnal1,
Rpl21, Kansl1l, Atl1, Snrnp48, Stip1, Mn1, Dlc1, Ice2, Cul5, 6430550D23Rik, Fancd2os, Alyreffm4, Armcx3, Spdef, Cyria, Slc25a35, Spata31, Rpl15, Obp1a, Nfatc1, BC055004, Slc39a11, BC048546, Svs3a, Or4c100,
Mir216a, Mir465, Kif9, Pigp, Smr3a, Galnt10, Ddhd1, Cd209a, Svs3b, Tnfrsf9, Vmn1r188, Adcyap1, Mir3099, Cggbp1, N4bp1, Cpne5, Vezf1, Ccdc88b, Or4k47, Psat1, Ephx1, Ranbp1, Il13, Cables1, AW209491,
Atosb, Abl1, Rpl39, Atic, 5430402O13Rik, Kbtbd7, Fsd2, Nbdy, Or7a40, Psmd5, Pla1a, Or10d4b, Zfand2b, Arap2, Pros1, Meox1, Kank2, Ces1f, Arl4a, Sdha, Map2k7, Gm14461, Gtf3c5, Lyplal1, Zmym1,
Pak3, Rps29, Smarcd2, Casp8ap2, Fbxo15, Cldn8, Cage1, Dhx57, Skint1, Kctd11, BC048679, Itgb4, Tas2r118, Rabac1, Ccne2, Pgs1, Mamdc2, Pasd1, Sh2d5, Rn4.5s, C1qtnf5, Adgrf1, Jaml, Or8g18, Slc29a4,
Spam1, Crls1, St7l, Mrpl15, Pate2, Prkag3, Actl6a, Or6x1, Ndufb5, Dleu2, Slc43a3, Zfp652, Drg1, Sos1, H2-M10.4, Scn5a, Iqgap1, Hyal6, Mir196a-1, Lamtor4, Ctla2a, Ifna11, Ctsb, Naa40, Ythdf2,
Efcab11, Cypt1, Grm1, Tmtc3, Ndufb8, Or12e8, Tes, Kif15, Shkbp1, AF357355, Mir301, Mlh3, Ces5a, Vmn2r89, Arl5b, Pttg1, Npr1, Ubl5, Vmn2r56, Phkg2, Ccdc83, Gm5617, Ppp1cb, Spink13, Zan,
Atp6v0a4, Or8g24, Dysf, LOC100039614, Ctsl, Crx, 4930579G24Rik, Psrc1, Mir486, Gsk3b, Cenpt, Vcpip1, Tbc1d7, Hgsnat, Atp1a4, AI429214
